Organism: Mus musculus
Source: MSigDB 2026.2.Mm, Mammalian Phenotype Ontology

Members (34):
4930453N24Rik, Ccdc154, Ccl2, Clcn7, Csf1, Csf1r, Dip2a, Eda, Enam, Fam83h, Fos, Il1r1, Itga11, Lrp6, Mitf, Mmp14, Nkx2-3, Nphp3, Ostm1, Otud7a, Pax9, Postn, Pthlh, Slc4a2, Snx10,
Sp6, Spi1, Src, Tcirg1, Tnfrsf11a, Tnfsf11, Tnn, Traf6, Trps1

Gene list: MP_ABNORMAL_TOOTH_ERUPTION
any anomaly in the developmental process in which a tooth moves in an axial and occlusal direction from its developmental position within the alveolar crypt in the jaw to its final functional position in the occlusal plane
Exact source: MP:0000119
